Gene set: PMC5828065-13045 2018 573 MOESM1 ESM.docx-0-Supplementary Table 1 Different Expressed Genes Related To PI3K-AKT Signaling Pathway In Huh7 Cells After NLRX1 Knock-Down AKT1
Species: Homo sapiens
Database: Enrichr library Rummagene kinases
Study: PMC5828065
Set type: gene sets mined from supplementary tables of open-access papers
Resource: https://rummagene.com/

Genes (55):
- AKT2 (AKT serine/threonine kinase 2)
- ANGPT1 (angiopoietin 1)
- BAD (BCL2 associated agonist of cell death)
- BCL2 (BCL2 apoptosis regulator)
- CCND2 (cyclin D2)
- CCNE1 (cyclin E1)
- CCNE2 (cyclin E2)
- CDK4 (cyclin dependent kinase 4)
- CDKN1A (cyclin dependent kinase inhibitor 1A)
- COL6A3 (collagen type VI alpha 3 chain)
- CREB5 (cAMP responsive element binding protein 5)
- CRTC2 (CREB regulated transcription coactivator 2)
- DDIT4 (DNA damage inducible transcript 4)
- EIF4E (eukaryotic translation initiation factor 4E)
- EPHA2 (EPH receptor A2)
- FN1 (fibronectin 1)
- FOXO3 (forkhead box O3)
- G6PC1 (glucose-6-phosphatase catalytic subunit 1)
- GNB5 (G protein subunit beta 5)
- GNG4 (G protein subunit gamma 4)
- GNG7 (G protein subunit gamma 7)
- GYS1 (glycogen synthase 1)
- HSP90AA1 (heat shock protein 90 alpha family class A member 1)
- HSP90AA4P (heat shock protein 90 alpha family class A member 4, pseudogene)
- IKBKB (inhibitor of nuclear factor kappa B kinase subunit beta)
- IRS1 (insulin receptor substrate 1)
- ITGAV (integrin subunit alpha V)
- KITLG (KIT ligand)
- LAMA2 (laminin subunit alpha 2)
- LAMB3 (laminin subunit beta 3)
- MAPK3 (mitogen-activated protein kinase 3)
- MCL1 (MCL1 apoptosis regulator, BCL2 family member)
- MDM2 (MDM2 proto-oncogene)
- OSMR (oncostatin M receptor)
- PDPK1 (3-phosphoinositide dependent protein kinase 1)
- PDPK2P (3-phosphoinositide dependent protein kinase 2, pseudogene)
- PGF (placental growth factor)
- PIK3R1 (phosphoinositide-3-kinase regulatory subunit 1)
- PKN1 (protein kinase N1)
- PPP2R1B (protein phosphatase 2 scaffold subunit Abeta)
- PPP2R5D (protein phosphatase 2 regulatory subunit B'delta)
- RAF1 (Raf-1 proto-oncogene, serine/threonine kinase)
- RBL2 (RB transcriptional corepressor like 2)
- RELN (reelin)
- RPS6KB1 (ribosomal protein S6 kinase B1)
- RPTOR (regulatory associated protein of MTOR complex 1)
- SGK1 (serum/glucocorticoid regulated kinase 1)
- SOS1 (SOS Ras/Rac guanine nucleotide exchange factor 1)
- SOS2 (SOS Ras/Rho guanine nucleotide exchange factor 2)
- SPP1 (secreted phosphoprotein 1)
- TP53 (tumor protein p53)
- TSC1 (TSC complex subunit 1)
- TSC2 (TSC complex subunit 2)
- VEGFA (vascular endothelial growth factor A)
- YWHAE (tyrosine 3-monooxygenase/tryptophan 5-monooxygenase activation protein epsilon)
